sterol 12-alpha-hydroxylase activity
Mus musculus, Gene Ontology annotations

Catalysis of the reaction: a steroid + reduced [NADPH--hemoprotein reductase] + O2 = a 12-alpha-hydroxysteroid + oxidized [NADPH--hemoprotein reductase]- H2O +H+.

Identifier: GO:0008397
Parent terms: is a steroid hydroxylase activity; is a oxidoreductase activity, acting on paired donors, with incorporation or reduction of molecular oxygen, reduced flavin or flavoprotein as one donor, and incorporation of one atom of oxygen
Aspect: molecular function
Evidence codes: IBA biological aspect of ancestor; IEA electronic annotation; ISO sequence orthology; ISS sequence or structural similarity

Genes annotated directly (1):
- Cyp8b1 (cytochrome P450, family 8, subfamily b, polypeptide 1): enables, IEA; ISS; IBA; ISO
